Organism: Homo sapiens
Source: Rat Genome Database disease ontology annotations
Evidence codes: EXP inferred from experiment; IAGP association of genotype and phenotype

Genes annotated directly (1):
- SLC2A1 (solute carrier family 2 member 1): EXP from CTD; IAGP from ClinVar; IAGP from OMIM; 10 more

Disease: Stomatin-Deficient Cryohydrocytosis with Mental Retardation, Seizures, Cataracts, and Massive Hepatosplenomegaly
Identifier: DOID:9002035
Synonyms: GLUT1 DEFICIENCY SYNDROME WITH PSEUDOHYPERKALEMIA AND HEMOLYSIS; HEREDITARY CRYOHYDROCYTOSIS WITH REDUCED STOMATIN; SDCHCN; Stomatin-Deficient Cryohydrocytosis with Neurologic Defects
Parent terms: is a intellectual disability; is a epilepsy; is a cataract; is a Splenomegaly; is a Hepatomegaly
